ethmocephaly
Mus musculus, Mouse Genome Informatics, Mammalian Phenotype annotations of single-gene genotypes

the rarest form of holoprosencephaly, which occurs due to an incomplete cleavage of the forebrain; ethmocephaly presents with a proboscis situated above hypoteloric orbits in the midline, microphthalmos, absent nasal structures (arrhinia) and lowset malformed ears

Identifier: MP:0014061
Parent terms: is a holoprosencephaly

Genes whose perturbation gives this phenotype (1):
- Otx2 (orthodenticle homeobox 2): Otx2<tm1Sia>/Otx2<+> PMID:7590242
